# nicotinamide riboside hydrolase activity

Organism: Saccharomyces cerevisiae S288C
Source: Gene Ontology annotations
Aspect: molecular function
Evidence codes: IDA direct assay

Catalysis of the reaction: nicotinamide riboside + H2O = nicotinamide + D-ribose.

Genes annotated directly (2):
- PNP1 (purine-nucleoside phosphorylase): enables, IDA PMID:19001417
- URH1 (trifunctional uridine nucleosidase/nicotinamide riboside hydrolase/nicotinic acid riboside hydrolase): enables, IDA PMID:19001417

Identifier: GO:0070635
Synonyms: N-ribosylnicotinamide hydrolase activity; nicotinamide ribonucleoside hydrolase activity
Parent terms: is a hydrolase activity, hydrolyzing N-glycosyl compounds
